Organism: Homo sapiens
Source: ChEA3 tissue library, muscle
Content: genes co-expressed with the factor in samples of this tissue

Co-expressed genes (300):
CAPN2, AC009237.8, POP1, RECQL, TSPAN5, RP11-686D22.7, WNT5A, UGDH, NRP1, MFSD1, SLC25A24, RCN1, CRK, AC098614.2, GLB1L, CTSB, HTR7P1, YAP1P1, IFT57, NMT1, ANXA1, SLC38A5, RAB8A, DNAAF11, SMIM15,
SERPINB7, SMOX, PLOD2, SLC20A1, RIN1, RER1, NECAP2, SPCS3, AL022067.1, TOR1B, PTGR1, GFPT2, SLC25A32, PGAM1P7, ANO10, TBC1D19, PLPP6, STK16, STX2, SMS, GMPR2, ULBP3, SH2B3, PARP4, SNX29P1,
IKBKE, SLC17A5, EXOC1, EPGN, FAM86DP, ATP6V1C1, MTCL3, DNAJC14, OSTF1, RP11-561B11.2, RIPK1, EXOSC3, FOLR3, RP11-108A14.2, SMURF2, ZDHHC16, ACSL4, PLA2G4A, ABCC3, CRYBG1, FMN2, TNPO1, RP11-541M12.3, DTYMK, RARS1,
RP11-321N4.5, PKM, TBL2, AP3B1, SOAT1, SLFN12, PI4K2B, AC073621.2, WDR36, MLPH, UBASH3B, DSEL, CLIC1, UBA6, CDK15, PTPN22, ETF1, S100A2, RLIG1, ARHGAP22, SPDL1, TMX1, PSMD14, ZNF560, AC093616.4,
UHRF2, SCFD2, TM4SF1, UNC45A, RHEBP2, NIBAN2, TCFL5, FKTN, S100A13, FUCA2, DCAF13P3, FAM111A, SERPINB4, CTSZ, EPS8, ARMC10, CCIN, PSMD5, GPHRA, ZNF215, SLC6A15, CLMP, HTR7, TCEA1P4, COPB2,
HEXB, SPTLC1, RP11-447L10.1, MDFIC, PNRC2P1, RNF135, KB-67B5.12, EXOSC3P1, STAMBPL1, LIPA, TRIM61, CTD-2132N18.3, CFAP45, TNFRSF10A, VIM, MILR1, VAMP3, GPX8, RP11-152F13.10, CFAP206, LMNA, RPL22L1, SRPRB, CTSL, ERLIN1,
HPCAL1, APTX, NT5E, C8A, PARN, SERINC3, TIPE3, AC067945.3, SEMA7A, HNRNPA1P10, FCRLB, PSCA, TAF1A, EFHD2, MVP, USP50, RCN1P2, NQO1, ARL5AP4, RP11-51L5.5, NECTIN3, DPM1, EIF2AK4, ADAM9, EIF3B,
CDC16, AKR1C7P, GTF2IRD1P1, CLTC, RSL24D1P1, CCT2, OXCT2P1, TRBV7-3, ANPEP, ACO1, ACSL3, WDR35, VPS33B, TUT7, CENPI, MED23, CTD-2319I12.10, GORAB, TCP11L1, CORO1C, PTPN12, HERC4, ANXA5, ATP6V1B2, DNAJC25,
TMED2, PNLIPRP3, TTC29, DIRC1, BCL2L1, COPZ1, GNAI3, ARMC9, COX20P1, PLCB3, ADAMTSL1, CDC42, TGFBR2, RBM45, MYBL1, VDAC1P4, RP5-1065J22.4, EIF4EP2, STK17A, ZMPSTE24, HEPHL1, PGAM4, HPS3, OVCH1, RALGPS2,
AP000275.65, TWF1, C10orf90, SLC61A1, AC019097.7, MYO1E, NPM1, FUT8, CEP164, SMIM3, VEGFC, RP11-501C14.7, TCEAL3, FAS, DUX4L50, GCNT1, EFCAB14P1, DOK1, SRPK1, RAB34, RP11-15J10.1, CD63, EMP3, WASHC4, SERPINB8,
ITPR3, AOX1, RP11-872D17.8, HSD3B7, TDP1, C17orf67, CAV2, RP11-490H24.5, GPAT4, FAIM, NRIP3, RAB27B, TXNL4A, RP11-111F16.2, COPA, MME, RP11-181C21.4, SRPX, DCTD, BBS7, HTATSF1P2, STAT1, GPR68, MAP4K4, TUBBP2,
RAN, PHLDA1, VCF1, RP11-474G23.1, AXL, PGBD1, MSANTD3, SLC25A43, SNRPGP2, CD109, SH2D4A, CA12, PUM3, BPNT1, RP11-536L3.4, CLTA, SHC1, MAN1A1, PLRG1, WHR1, RCN1P1, YWHABP2, SMAP2, SLC44A1, COPB1

Transcription factor: RFX8 (regulatory factor X8)
